pyruvate transmembrane transporter activity
Macaca mulatta, Gene Ontology annotations

Enables the transfer of pyruvate, 2-oxopropanoate, from one side of a membrane to the other.

Identifier: GO:0050833
Parent terms: is a monocarboxylic acid transmembrane transporter activity
Aspect: molecular function
Evidence codes: IBA biological aspect of ancestor; IEA electronic annotation

Genes annotated directly (5):
- MPC2 (mitochondrial pyruvate carrier 2): enables, IBA; IEA
- SLC16A7 (solute carrier family 16 member 7): enables, IEA
- SLC16A3 (solute carrier family 16 member 3): enables, IEA
- MPC1 (mitochondrial pyruvate carrier 1): enables, IBA
- MPC1L (mitochondrial pyruvate carrier 1 like): enables, IBA
